# MP_ABNORMAL_VISCERAL_YOLK_SAC_MORPHOLOGY

Organism: Mus musculus
Source: MSigDB 2026.2.Mm, Mammalian Phenotype Ontology

any structural anomaly of the extraembryonic tissue membrane, formed from the visceral endoderm and the extraembryonic mesoderm, which is located ventral to the embryonic disc and is connected to the presumptive midgut of the embryo; the yolk that it contains is the site of embryonic hematopoiesis and vitelline circulation is involved in early embryonic circulation; it is the origin of the primordial germ cells

Members (241):
Acvrl1 Adam10 Adar Adm Ago2 Alg10 Angptl6 Ankrd17 Apela Apex1 Aph1a Apob Arap3 Arid1a Arid3a Arl8b Arnt Arpc1a Asb2 Atp1b1 Atp7a Bap1 Bcas3 Bcl9l Bmp4
Brca2 Casp8 Cbfb Ccm2 Ccnf Cd2bp2 Cdh1 Cdh2 Cdh5 Chchd1 Chm Chp1 Col5a1 Crb2 Crebbp Cripto Csk Ctsl Cul4b Dennd4c Dlc1 Dll4 Dnajc8 Dnmt1 Dnmt3l
Egln1 Ehbp1 Elavl1 Elp1 Eng Enpp2 Epb41l5 Epor Erf Etv2 Etv6 Exoc4 F2 F3 F5 Faf2 Fbxw7 Fgfr1 Fgg Fli1 Flt1 Flt4 Fn1 Fosl1 Foxf1
Foxo1 Furin Fzd5 Gata1 Gata2 Gata4 Glmn Gm42742 Gmeb2 Gna13 Got2 Gtf2ird1 Gxylt1 Hacd2 Hand1 Has2 Hif1a Hnf4a Hsd17b12 Hsd17b7 Hus1 Ift52 Ihh Isyna1 Itgb8
Jag1 Kat7 Kctd5 Kdm6a Kdm8 Kdr Klf2 Klf6 Krit1 Lamc1 Ldb1 Lefty2 Lemd2 Lemd3 Lipt2 Lmo2 Ly6e Map2k1 Mapk14 Mapk7 Mecom Mecr Med1 Med16 Mib1
Mrtfb Mtap Mthfd2 Mttp Myc Mycn Myh9 Myl7 Myo18a Myocd Ndufs7 Nkapd1 Nkx2-5 Nodal Nog Notch1 Npm1 Nr6a1 Nrp1 Nsdhl Nsmce2 Opa1 Otx2 Pak4 Paxip1
Pgap2 Phgdh Piezo1 Piga Pigl Pigq Pik3ca Pkn2 Plcg1 Plpp3 Pnpla6 Ppp3r1 Prdm15 Prkar1a Psmg1 Psph Ptbp1 Ptk2 Ptpn11 Ptprb Qki Rad9a Rapgef2 Rasa1 Rb1
Rb1cc1 Rev3l Rnf7 Rnh1 Romo1 Rprd2 Rspo3 S1pr1 Samd1 Sass6 Scrib Sec23a Sec24b Setd2 Setd5 Sfr1 Shc1 Slc25a19 Slc30a9 Slc8a1 Smad5 Sos1 Sptan1 Spty2d1 St14
Stk11 Stt3b Sufu Supt20 Tal1 Tbx20 Tbx3 Tbx4 Tead1 Tet1 Tfdp1 Tfpi Tgds Tgfb1 Tgfbr1 Tgfbr2 Tjp1 Tmem100 Tmod1 Tnrc6a Tonsl Traf7 Tsix Txnrd1 Ubp1
Ubr4 Ubr5 Uggt1 Uqcc3 Vcan Vegfa Vps54 Wasf2 Wnk1 Wnt3 Yap1 Zfat Zfp36l1 Zfp568 Zfpm1 Zmiz1

Exact source: MP:0001718
